protein binding (part 58 of 61)
Homo sapiens, Gene Ontology annotations

Binding to a protein.

Identifier: GO:0005515
Synonyms: protein amino acid binding
Parent terms: is a binding
Child terms with annotated genes: SNARE binding (98); opsonin binding (21); complement binding (25); farnesylated protein binding (1); G-protein alpha-subunit binding (31); fibronectin binding (29); p53 binding (71); opsin binding (5); dystroglycan binding (12); signaling receptor binding (1356); calmodulin binding (123); lamin binding (17); profilin binding (12); beta-catenin binding (105); cytoskeletal protein binding (962); transcription factor binding (592); Wnt-protein binding (31); growth factor binding (128); enzyme binding (2112); protein domain specific binding (603); cytokine binding (142); clathrin binding (47); cyclin binding (32); hemoglobin binding (9); GTP-dependent protein binding (24); beta-2-microglobulin binding (11); kininogen binding (2); heat shock protein binding (133); translation initiation factor binding (33); G-protein beta-subunit binding (24); G-protein gamma-subunit binding (2); haptoglobin binding (2); ubiquitin-like protein binding (112); copper-dependent protein binding (2); GTPase activating protein binding (12); apolipoprotein binding (18); very-low-density lipoprotein particle binding (5); inhibin binding (4); nodal binding (6); co-receptor binding (13); histone binding (172); identical protein binding (2226); X11-like protein binding (1); ATP-dependent protein binding (7); SMC family protein binding (1); laminin binding (25); proteoglycan binding (40); angiostatin binding (4); phosphatidylinositol 3-kinase binding (27); insulin binding (5); insulin receptor substrate binding (13); transmembrane transporter binding (148); S100 protein binding (14); alpha-catenin binding (11); gamma-catenin binding (12); dynein light chain binding (9); dynein heavy chain binding (14); dynein intermediate chain binding (37); TRAIL binding (5); SMAD binding (79)
Aspect: molecular function
Further genes annotated only to more specific terms: 1014
Evidence codes: IDA direct assay; IMP mutant phenotype; IPI physical interaction; ISS sequence or structural similarity; TAS traceable author statement

Genes annotated directly, continued:
- CDX4: enables, IPI with PRKAB2 PMID:24722188; IPI with PRKAB2 PMID:25416956; IPI with LMO2 PMID:25416956; IPI with LMO1 PMID:25416956; 5 more
- MARCHF4: enables, IPI with GRID2IP PMID:36115835; IPI with MPDZ PMID:36115835; IPI with DLG4 PMID:36115835; IPI with TJP1 PMID:36115835; 17 more
- ARF5: enables, IPI with RAB11FIP3 PMID:17030804; IPI with ERBB2 PMID:31980649; IPI with DTX3 PMID:32296183; IPI with ACY3 PMID:32296183; 1 more
- DIRAS3: enables, IPI with STAT3 (occurs in cytoplasm) PMID:21643014; IPI with UniProtKB:Q6FHY5 PMID:32296183
- MMAA: enables, IPI with MMUT PMID:20876572; IPI with MMUT PMID:21138732; IPI with MMUT PMID:28497574; IPI with MMUT PMID:28943303
- OR10G3: enables, IPI with GRID2IP PMID:36115835; IPI with APBA1 PMID:36115835; IPI with DLG1 PMID:36115835; IPI with IL16 PMID:36115835; 13 more
- KCNMB4 (potassium calcium-activated channel subfamily M regulatory beta subunit 4): enables, IPI with KCNMA1 PMID:10692449; IPI with MAL PMID:32296183; IPI with MS4A13 PMID:32296183
- KANSL3: enables, IPI with PHF20 PMID:33961781; IPI with PHF20 PMID:40205054
- MED12: enables, IPI with LYST PMID:11984006; IPI with GLI3 PMID:17000779; IPI with APP PMID:21293490; IPI with APLP1 PMID:21293490; 8 more
- CH25H: enables, IPI with OTX1 PMID:32296183; IPI with KRTAP12-4 PMID:32296183
- VBP1: enables, IPI with UniProtKB:P35963 PMID:17698809; IPI with UniProtKB:Q9Q2G4 PMID:22190034; IPI with PNMA1 PMID:25416956; IPI with UBL7 PMID:25416956; 45 more
- DLST: enables, IPI with NAP1L1 (occurs in mitochondrion) PMID:16169070; IPI with CDK1 (occurs in mitochondrion) PMID:29128334; IPI with PSMC4 (occurs in mitochondrion) PMID:29128334; IPI with NAP1L1 (occurs in mitochondrion) PMID:29128334; 70 more
- TRMT10C: enables, IPI with HSD17B10 (occurs in mitochondrion) PMID:18984158; IPI with HSD17B10 (occurs in mitochondrion) PMID:23042678; IPI with HSD17B10 (occurs in mitochondrion) PMID:28514442; IPI with HSD17B10 PMID:29040705; 2 more
- GPR174: enables, IPI with RAMP2 (occurs in plasma membrane) PMID:39083597; IPI with RAMP3 (occurs in plasma membrane) PMID:39083597
- SYCE3: enables, IPI with HAUS1 PMID:25416956; IPI with BLOC1S6 PMID:25416956; IPI with HAUS1 PMID:31515488; IPI with PKN1 PMID:32296183; 7 more
- ABLIM1: enables, IPI with SFN PMID:15778465; IPI with LDOC1 PMID:16189514; IPI with CARD9 PMID:25416956; IPI with YWHAZ PMID:28514442; 9 more
- TIGD4: enables, IPI with KIFBP PMID:28514442; IPI with TRAF2 PMID:32296183; IPI with KIFBP PMID:33961781
- SETD1B: enables, IPI with POLR2A PMID:17998332; IPI with WDR82 PMID:17998332; IPI with ASH2L PMID:17998332; IPI with WDR5 PMID:22266653; 3 more
- SELP: enables, IPI with SELPLG PMID:11081633; IPI with SNX17 PMID:11237770; IPI with CD24 PMID:15633604; IPI with PODXL2 PMID:18606703; 12 more
- TEX47: enables, IPI with UniProtKB:Q6FHY5 PMID:32296183
- INPP5A: enables, IPI with TEAD2 PMID:32296183; IPI with TTR PMID:33961781; IPI with PLEK PMID:8999861
- ARHGEF5: enables, IPI with RHOA PMID:12006984; IPI with SFN PMID:15778465; IPI with GRB2 PMID:21988832; IPI with GRB2 PMID:24189400; 30 more
- NEUROD1: enables, IPI with TCF3 PMID:14752053; IPI with EP300 PMID:14752053; IPI with NR0B2 PMID:14752053; IPI with TCF12 PMID:28514442; 10 more
- PSORS1C1: enables, IPI with FAM168A PMID:32296183
- SYCE2: enables, IPI with UniProtKB:A0A1B0GWI1 PMID:32296183; IPI with GAD2 PMID:32296183; IPI with CDC37 PMID:32296183; IPI with TRIM69 PMID:32296183; 10 more
- LMF2: enables, IPI with CALCOCO2 PMID:25416956; IPI with KRT31 PMID:25416956; IPI with KRT40 PMID:25416956; IPI with CYSRT1 PMID:32296183; 1 more
- TNNT1: enables, IPI with TPM1 PMID:21516116; IPI with LDOC1 PMID:25416956; IPI with TPM1 PMID:25416956; IPI with TBPL1 PMID:25416956; 19 more
- PC: enables, IPI with UniProtKB:Q03463-PRO_0000278740 (occurs in host cell mitochondrion; occurs in host cell cytoplasm) PMID:23861867; IPI with UniProtKB:Q99IB8-PRO_0000045602 PMID:23861867; IPI with ME1 (occurs in cytoplasm) PMID:34547241
- EXT2 (exostosin glycosyltransferase 2): enables, IPI with NDST1 PMID:18337501; IPI with EXT1 PMID:33961781; IPI with NDST1 PMID:35137078; IPI with EXT1 PMID:35137078; 3 more
- KRTAP10-6 (keratin associated protein 10-6): enables, IPI with KIAA0040 PMID:32296183; IPI with ZBTB24 PMID:32296183; IPI with ZNHIT1 PMID:32296183; IPI with ZNF264 PMID:32296183; 68 more
- CDK5: enables, IPI with CDK5R1 PMID:12223541; IPI with CDK5R1 PMID:14521924; IPI with CDK5R1 PMID:15689152; IPI with CDKN1A PMID:15890360; 69 more
- ASB6: enables, IPI with CUL5 PMID:16325183; IPI with RNF7 PMID:16325183; IPI with CUL5 PMID:21145461; IPI with FAM9B PMID:25416956; 24 more
- C8A: enables, IPI with SLC7A1 PMID:32296183; IPI with SLC10A1 PMID:32296183; IPI with GOLT1A PMID:32296183; IPI with MMGT1 PMID:32296183; 1 more
- CMPK1: enables, IPI with TTC19 PMID:28514442; IPI with SGTB PMID:32296183; IPI with CIDEB PMID:32296183; IPI with CAPN1 PMID:32814053; 1 more
- FH: enables, IPI with PIM1 PMID:25416956; IPI with H2AZ1 PMID:26237645; IPI with PRKDC PMID:26237645; IPI with TNPO2 PMID:32296183; 11 more
- ADAM22: enables, IPI with YWHAZ PMID:12589811; IPI with YWHAQ PMID:16868027; IPI with YWHAB PMID:16868027; IPI with YWHAZ PMID:16868027; 25 more
- RUNX1T1: enables, IPI with ATN1 PMID:10973986; IPI with GFI1B PMID:12874834; IPI with GFI1 PMID:12874834; IPI with TCF12 PMID:16803958; 85 more
- TSSK2: enables, IPI with TSKS PMID:15044604; IPI with TSKS PMID:18533145; IPI with HSP90AB1 PMID:22939624; IPI with FAM229B PMID:32296183; 5 more
- FBXO27: enables, IDA PMID:18203720; IPI with SKP1 PMID:18203720; IPI with CUL1 PMID:18203720; IPI with SKP1 PMID:32296183
- RUVBL1 (RuvB like AAA ATPase 1): enables, IPI with KAT5 PMID:10966108; IPI with RUVBL2 PMID:10966108; IPI with RUVBL2 PMID:11080158; IPI with VPS72 PMID:15647280; 58 more
- RFPL3: enables, IPI with UBE2I PMID:25416956; IPI with LNX1 PMID:25416956; IPI with EIF1AX PMID:32296183; IPI with HSPB2 PMID:32296183; 6 more
- AMFR: enables, IPI with UBE2G2 PMID:11724934; IPI with UniProtKB:P60605 PMID:11724934; IPI with INSIG1 PMID:16168377; IPI with VCP (occurs in perinuclear region of cytoplasm; occurs in nuclear outer membrane) PMID:16275660; 26 more
- RMI1 (RecQ mediated genome instability 1): enables, IPI with BLM PMID:15775963; IPI with TOP3A PMID:15775963; IPI with TOP3A PMID:16537486; IPI with BLM PMID:20360068; 16 more
- DACT1: enables, IPI with DVL2 (occurs in cytoplasm) PMID:16446366; IPI with DVL2 (occurs in cytoplasm) PMID:21262972; IPI with YWHAB PMID:21262972; IPI with CTNNB1 PMID:22470507; 23 more
- CLDN2: enables, IPI with CLDN5 (occurs in retinal pigment epithelial cell) PMID:25323998; IPI with CLDN1 (occurs in retinal blood vessel endothelial cell; occurs in retinal pigment epithelial cell) PMID:25323998; IPI with KRT31 PMID:25416956; IPI with NOTCH2NLA PMID:25416956; 40 more
- DPM1: enables, IPI with DPM3 (occurs in dolichol-phosphate-mannose synthase complex) PMID:10835346; IPI with DPM3 (occurs in dolichol-phosphate-mannose synthase complex) PMID:10944123; IPI with STUB1 PMID:16280320; IPI with DPM3 (occurs in dolichol-phosphate-mannose synthase complex) PMID:23856421; 3 more
- INSYN1: enables, IPI with DTNB PMID:32296183; IPI with SNAPIN PMID:32296183; IPI with GABARAPL2 PMID:32296183; IPI with CCDC146 PMID:32296183; 11 more
- CACUL1: enables, IPI with ESR1 PMID:23178685; IPI with ARMC5 PMID:28169274
- UBAP2: enables, IPI with FAM168B PMID:32296183; IPI with VPS37C PMID:32296183; IPI with HGS PMID:32296183; IPI with FOXH1 PMID:32296183; 37 more
- BCAS4 (breast carcinoma amplified sequence 4): enables, IPI with DPY30 PMID:32296183; IPI with ENKD1 PMID:32296183
- IGF2R: enables, IDA PMID:10900005; IPI with DPP4 PMID:10900005; IPI with GGA3 PMID:11387475; IPI with GGA1 PMID:11387475; 10 more
- FOXP1: enables, IPI with UniProtKB:Q9WU42 PMID:18347093; IPI with AR PMID:18640093; IPI with FOXP2 (occurs in nucleus) PMID:19907493; IPI with FOXP2 (occurs in nucleus) PMID:24893771; 12 more
- NLRC5: enables, IPI with IKBKB PMID:20434986; IPI with CHUK PMID:20434986; IPI with RIGI PMID:20434986; IPI with IFIH1 PMID:20434986
- CDX2 (caudal type homeobox 2): enables, IPI with CFAP206 PMID:32296183; IPI with KRTAP4-12 PMID:32296183
- PPM1B: enables, IPI with ISG15 PMID:16872604; IPI with ARRB2 PMID:17620599; IPI with ARRB1 PMID:17620599; IPI with IKBKB PMID:18930133; 3 more
- C3AR1: enables, IPI with MPDZ PMID:36115835; IPI with DLG4 PMID:36115835; IPI with APBA1 PMID:36115835; IPI with TJP1 PMID:36115835; 15 more
- XRN2: enables, IPI with TARDBP PMID:15231747; IPI with DISC1 PMID:17043677; IPI with TRIM71 PMID:23125361; IPI with DHX34 PMID:25220460; 17 more
- JMJD6: enables, IPI with LUC7L3 PMID:19574390; IPI with U2AF2 PMID:19574390; IPI with LUC7L2 PMID:19574390; IPI with BRD4 PMID:21555454; 25 more
- RPLP1: enables, IPI with PDCD4 PMID:12054647; IPI with CSNK2A1 PMID:22113938; IPI with RPLP2 PMID:22135285; IPI with SUOX PMID:32296183; 1 more
- RADX: enables, IPI with MLH1 PMID:21516116; IPI with NUDCD3 PMID:25036637; IPI with MLH1 PMID:25416956; IPI with MLH1 PMID:27229929; 2 more
- CTNND1: enables, IPI with ZBTB33 PMID:10207085; IPI with PTPRJ PMID:12370829; IPI with PTPRJ PMID:12475979; IPI with EGFR PMID:15657067; 25 more
- SGCB: enables, IPI with SGCZ PMID:28514442; IPI with APOL3 PMID:32296183; IPI with TNF PMID:32296183; IPI with TMEM11 PMID:32296183; 13 more
- PCCA: enables, IPI with PCCB PMID:20725044; IPI with MCC PMID:32296183; IPI with PCCB PMID:33961781; IPI with PCCB PMID:40205054
- THPO: enables, IPI with MPL PMID:37633268
- PVR: enables, IPI with TIGIT PMID:19011627; IPI with CD226 PMID:21982860; IPI with TIGIT PMID:21982860; IPI with KRTAP10-7 PMID:25416956; 76 more
- TWSG1: enables, IPI with SGTA PMID:25416956; IPI with GJA8 PMID:32296183; IPI with FAM209A PMID:32296183; IPI with FNDC9 PMID:32296183; 3 more
- GFUS: enables, IPI with CLVS2 PMID:32296183
- GSTT2B: enables, IPI with CFTR PMID:35156780
- TRIP13 (thyroid hormone receptor interactor 13): enables, IPI with MAD2L1BP PMID:16169070; IPI with NME4 PMID:16189514; IPI with SIGLEC5 PMID:16189514; IPI with PRKN PMID:16189514; 148 more
- NAA35: enables, IPI with NAA30 PMID:19398576; IPI with NAA38 PMID:19398576; IPI with TRIM7 PMID:32296183; IPI with NAA30 PMID:33961781; 2 more
- ZNF449: enables, IPI with SCAND1 PMID:25416956; IPI with ZSCAN22 PMID:32296183; IPI with SCAND1 PMID:32296183; IPI with PIN1 PMID:32296183; 2 more
- MTX1: enables, IPI with ARMC1 PMID:31644573
- PRPS1: enables, IPI with PRPSAP1 PMID:16189514; IPI with GORASP2 PMID:16189514; IPI with SPG21 PMID:16189514; IPI with PRPS2 PMID:25416956; 144 more
- NEK9: enables, IPI with GABARAP PMID:20562859; IPI with GABARAPL2 PMID:20562859; IPI with DYNLL1 PMID:20562859; IPI with MAP1LC3C PMID:20562859; 16 more
- AKR1B1: enables, IPI with EFCAB11 PMID:32296183
- C18orf54: enables, IPI with MAGEA11 PMID:16189514; IPI with HSF2BP PMID:32296183; IPI with MAGEA11 PMID:32296183; IPI with TXLNB PMID:32296183; 6 more
- APOOL: enables, IPI with IMMT PMID:25764979; IPI with MICOS10 PMID:25764979; IPI with APOO PMID:25764979
- ZNF780A: enables, IPI with TRIM41 PMID:32296183
- CFHR2 (complement factor H related 2): enables, IPI with CFHR1 PMID:23487775; IPI with CFHR1 PMID:23728178; IPI with C3 PMID:24260121; IPI with CFHR1 PMID:31273197; 1 more
- NEU3: enables, IPI with EGFR PMID:17334392
- UGT2B11: enables, IPI with TMBIM6 PMID:32296183; IPI with ASPH PMID:32296183
- NDUFAF3 (NADH:ubiquinone oxidoreductase complex assembly factor 3): enables, IPI with NDUFS2 PMID:19463981; IPI with NDUFS3 PMID:19463981; IPI with NDUFAF4 PMID:19463981; IPI with NDUFAF4 PMID:19688755; 21 more
- NAV2: enables, IPI with PIAS2 PMID:16189514; IPI with ING5 PMID:16189514; IPI with PIAS2 PMID:25416956; IPI with CFAP58 PMID:25416956; 7 more
- TLX3: enables, IPI with UniProtKB:P27577 PMID:22516263; IPI with ZBTB32 PMID:32296183; IPI with FAM168B PMID:32296183; IPI with PSMB11 PMID:32296183; 80 more
- LARP6: enables, IPI with VIM PMID:20603131; IPI with VIM PMID:21746880; IPI with DHX9 PMID:22190748
- CEP135: enables, IPI with CEP250 PMID:18851962; IPI with CPAP PMID:20531387; IPI with SASS6 PMID:23511974; IPI with CPAP PMID:23511974; 11 more
- ATAD2: enables, IPI with ESR1 (occurs in nucleus) PMID:17998543; IPI with NCOA3 PMID:17998543; IPI with ESR1 (occurs in nucleus) PMID:25640309; IPI with ESR1 (occurs in nucleus) PMID:31527615
- CCDC117: enables, IPI with HSP90AA1 PMID:19875381; IPI with HSP90AA1 PMID:25036637; IPI with STIP1 PMID:25036637; IPI with CIAO2B PMID:30742009; 5 more
- ASPA: enables, IPI with UniProtKB:Q5SYD0 (occurs in Purkinje cell layer of cerebellar cortex) PMID:22284616; IPI with ACY3 PMID:25416956; IPI with KEAP1 PMID:25910212; IPI with ACY3 PMID:25910212; 7 more
- LGALS3: enables, IPI with ATP5PB PMID:19016746; IPI with PDCD6IP PMID:19706535; IPI with UniProtKB:Q9WU78-1 PMID:19706535; IPI with MMP7 PMID:20812334; 23 more
- HBD: enables, IPI with HBZ PMID:25416956; IPI with HBQ1 PMID:25416956; IPI with HBZ PMID:32296183; IPI with HBQ1 PMID:32296183; 2 more
- ZBTB7A: enables, IPI with RELA PMID:15917220; IPI with KHDRBS1 (occurs in nucleus) PMID:24514149; IPI with HDAC1 (occurs in nucleus) PMID:24514149; IPI with HOMEZ PMID:25416956; 6 more
- RAB3C: enables, IPI with RAB3GAP1 PMID:24891604; IPI with RABIF PMID:32296183; IPI with VRTN PMID:32296183; IPI with CALR PMID:32814053; 5 more
- E2F4: enables, IPI with TRRAP PMID:11418595; IPI with HCFC1 PMID:14532282; IPI with UniProtKB:P03129 PMID:16061792; IPI with RB1 PMID:16360038; 20 more
- MAPK15: enables, IPI with TGFB1I1 PMID:16624805; IPI with PCNA PMID:20733054; IPI with UniProtKB:O08580 PMID:21190936; IPI with ESRRA PMID:21190936; 7 more
- LURAP1: enables, IPI with HGS PMID:16189514; IPI with SNAP29 PMID:16189514; IPI with TPM3 PMID:25416956; IPI with CSNK1D PMID:25416956; 30 more
- LOXL2: enables, IPI with SNAI1 PMID:16096638; IPI with MARCKSL1 PMID:24863880; IPI with EFEMP2 PMID:27339457; IPI with ELN PMID:30676771; 3 more
- KRTAP4-7: enables, IPI with SPRY2 PMID:25416956; IPI with GLRX3 PMID:25416956; IPI with OTX1 PMID:25416956; IPI with HOXA1 PMID:25416956; 8 more
- ANTKMT: enables, IPI with MEIS2 PMID:32296183; IPI with HGS PMID:32296183; IPI with ZNF76 PMID:32296183; IPI with MKRN3 PMID:32296183; 11 more
- S100PBP: enables, IPI with NUDT21 PMID:32296183; IPI with PCED1B PMID:33961781
- TANGO2: enables, IPI with SH3GL2 PMID:28514442; IPI with SH3GL2 PMID:33961781
- SLC4A2: enables, IPI with SRARP PMID:33961781
- IFT81 (intraflagellar transport 81): enables, IPI with IFT74 PMID:26980730; IPI with IFT74 PMID:28428259; IPI with RABL2B PMID:28428259; IPI with IFT74 PMID:28625565; 2 more
- SLCO2B1: enables, IPI with GRID2IP PMID:36115835; IPI with MPDZ PMID:36115835; IPI with DLG4 PMID:36115835; IPI with APBA1 PMID:36115835; 16 more
- CENPK: enables, IPI with CENPI PMID:24981860; IPI with CENPH PMID:24981860; IPI with AP1G2 PMID:25416956; IPI with MRFAP1L1 PMID:25416956; 9 more
- TMEM31: enables, IPI with SGTA PMID:25416956; IPI with UBQLN1 PMID:25416956; IPI with UBQLN1 PMID:33961781; IPI with UBQLN1 PMID:40205054
- DAPL1: enables, IPI with LSM1 PMID:32296183; IPI with FHL2 PMID:32296183; IPI with ZIC1 PMID:32296183; IPI with FNDC3B PMID:32296183; 1 more
- SNX18: enables, IPI with UniProtKB:O08816 PMID:20427313; IPI with UniProtKB:Q62910 PMID:20427313; IPI with SNX9 PMID:20427313; IPI with GABARAP, UniProtKB:Q05140, AP1B1, MAP1LC3B PMID:23878278; 18 more
- GALR3 (galanin receptor 3): enables, IPI with RAMP1 (occurs in plasma membrane) PMID:39083597; IPI with RAMP2 (occurs in plasma membrane) PMID:39083597; IPI with RAMP3 (occurs in plasma membrane) PMID:39083597
- SNX33: enables, IPI with ADAM15 PMID:16374509; IPI with DNM2 PMID:18353773; IPI with DNM1 PMID:18353773; IPI with WAS PMID:19487689; 25 more
- MARVELD3: enables, IPI with MARVELD2 PMID:20164257
- HAS3: enables, IPI with HAS2 PMID:20507985; IPI with HAS2 (occurs in Golgi apparatus; occurs in plasma membrane) PMID:25795779; IPI with HAS1 (occurs in Golgi apparatus; occurs in plasma membrane) PMID:25795779; IPI with SYNGR1 PMID:32296183; 5 more
- GLRB: enables, IPI with GLRA1 PMID:11929858; IPI with UniProtKB:Q03555 PMID:15215304; IPI with GPHN PMID:26613940; IPI with GLRA1 PMID:35526563
- NOS1: enables, IPI with NOSIP PMID:11149895; IPI with VAC14 PMID:17161399; IPI with GRIN2A PMID:17360663; IPI with DMD PMID:27225184; 2 more
- HEXIM1: enables, IPI with CCNT1, CDK9 PMID:12832472; IPI with CDK9 PMID:14580347; IPI with HEXIM2 PMID:15713661; IPI with NR3C1 PMID:15941832; 38 more
- PRPF3: enables, IPI with SART3 PMID:15314151; IPI with DVL3 PMID:16189514; IPI with SART1 PMID:16723661; IPI with PRPF6 PMID:16723661; 50 more
- CDC23 (cell division cycle 23): enables, IPI with RBPMS PMID:16189514; IPI with TSC22D4 PMID:16189514; IPI with ANAPC13 PMID:20360068; IPI with TRIM27 PMID:21516116; 96 more
- MXD1: enables, IPI with MAX PMID:17418410; IPI with MAX PMID:27705803; IPI with MAX PMID:33961781
- CLEC6A: enables, IPI with CLEC4D PMID:23911656
- HHATL: enables, IPI with PVR PMID:32296183; IPI with MUC1 PMID:32296183; IPI with FAM209A PMID:32296183; IPI with MILR1 PMID:32296183; 11 more
- PEX2: enables, IPI with PEX10 PMID:10837480; IPI with PEX19 PMID:11590176; IPI with PEX19 PMID:20531392; IPI with PEX19 PMID:33961781
- CYGB: enables, IPI with DDI1 PMID:25416956; IPI with AKR7A2 PMID:28536627; IPI with PRR5-ARHGAP8 PMID:32296183; IPI with ARHGAP8 PMID:32296183; 3 more
- CTSK: enables, IPI with SERPINB13 PMID:12504904; IPI with CST7 PMID:15752368
- NXF5 (nuclear RNA export factor 5): enables, IPI with NXT1 PMID:11566096
- SVEP1: enables, IPI with ITGB1 PMID:35802072; IPI with ITGA4 PMID:35802072; IPI with ITGA9 PMID:35802072; IPI with PEAR1 PMID:36792666
- GAMT: enables, IPI with FARS2 PMID:28514442; IPI with RAB24 PMID:32296183; IPI with TRIM39 PMID:32296183; IPI with FARS2 PMID:33961781
- HSP90AA4P (heat shock protein 90 alpha family class A member 4, pseudogene): enables, IPI with NT5DC1 PMID:28514442; IPI with NT5DC1 PMID:33961781
- PPP1R1B: enables, IPI with TFCP2 PMID:25416956; IPI with KLHL6 PMID:25416956
- PROZ: enables, IPI with SERPINA10 PMID:20427285
- CYP4F11 (cytochrome P450 family 4 subfamily F member 11): enables, IPI with MESD PMID:32296183
- TRPV5: enables, IPI with CALB1 PMID:16763551
- PPP2R5A: enables, IPI with CHEK2 PMID:15380617; IPI with GNL3 PMID:16097049; IPI with SGO2 PMID:16541025; IPI with SGO1 (occurs in chromosome, centromeric region) PMID:16541025; 38 more
- RPL41: enables, IPI with SDCBP2 PMID:32296183
- KIF26A: enables, IPI with UniProtKB:P78358 PMID:32296183; IPI with TBC1D21 PMID:32296183
- ZNF639: enables, IPI with CTNNA2 PMID:16182284; IPI with CTNNA2 (occurs in mitochondrion) PMID:16182284; IPI with PNKP PMID:25416956; IPI with ZBTB24 PMID:32296183; 10 more
- SNX5: enables, IPI with SNX2 PMID:19619496; IPI with VPS26A PMID:19619496; IPI with SNX1 PMID:19619496; IPI with DCTN1 PMID:19619496; 14 more
- EIF4ENIF1 (eukaryotic translation initiation factor 4E nuclear import factor 1): enables, IPI with EIF4E PMID:10856257; IPI with EIF4E PMID:16157702; IPI with EIF4E2 PMID:16189514; IPI with EIF4E PMID:16467844; 48 more
- CCHCR1: enables, IPI with KRT13 PMID:25416956; IPI with FSD2 PMID:25416956; IPI with ATG5 PMID:25416956; IPI with NDC80 PMID:25416956; 202 more
- SERTAD3: enables, IPI with RPA2 (occurs in nucleus) PMID:10982866; IPI with USHBP1 PMID:16189514; IPI with USHBP1 PMID:19060904; IPI with KPNA2 PMID:25416956; 49 more
- SLC38A1: enables, IPI with FATE1 PMID:25416956; IPI with UniProtKB:A5PKU2 PMID:32296183; IPI with PGRMC2 PMID:32296183; IPI with GPR42 PMID:32296183; 25 more
- FBXO46: enables, IPI with SKP1 PMID:19159283; IPI with SKP1 PMID:22632967; IPI with SKP1 PMID:27705803; IPI with SKP1 PMID:33961781; 1 more
- IFT57: enables, IPI with HIP1 PMID:11788820; IPI with BLOC1S2 PMID:18188704; IPI with ZDHHC17 PMID:24705354; IPI with IFT20 PMID:26980730; 8 more
- UBE2F: enables, IPI with UBA3 PMID:19250909; IPI with RNF7 PMID:19250909; IPI with DCUN1D2 PMID:23201271; IPI with DCUN1D3 PMID:23201271; 3 more
- CPT1B: enables, IPI with TEX44 PMID:25416956; IPI with TEX44 PMID:32296183; IPI with GOLT1A PMID:32296183
- STOML2 (stomatin like 2): enables, IPI with MFN2 PMID:17121834; IPI with PHB1 PMID:21746876; IPI with PHB2 PMID:21746876; IPI with GLP1R PMID:23864651; 5 more
- UTP14C (UTP14C small subunit processome component): enables, IPI with GOLGA2 PMID:27107012; IPI with JRK PMID:32296183; IPI with KRT34 PMID:32296183; IPI with ALAS1 PMID:32296183; 21 more
- MFAP2: enables, IPI with HOXA1 PMID:32296183
- SMUG1: enables, IPI with RBPMS PMID:16189514; IPI with VAC14 PMID:25416956; IPI with CRX PMID:26871637; IPI with SKIL PMID:26871637; 39 more
- MYL6: enables, IPI with NUDT21 PMID:16189514; IPI with ESR1 PMID:21182205; IPI with ESR1 PMID:21217774; IPI with GLP1R PMID:23864651; 7 more
- FAM110D: enables, IPI with GRID2IP PMID:36115835; IPI with MPDZ PMID:36115835; IPI with DLG4 PMID:36115835; IPI with TJP1 PMID:36115835; 16 more
- STIM1: enables, IPI with STIM2 PMID:11463338; IPI with ORAI1 PMID:17905723; IPI with UniProtKB:P62157 PMID:18484746; IPI with ORAI1 PMID:19182790; 60 more
- KRTAP2-4: enables, IPI with UniProtKB:A0A0S2Z4U3 PMID:26871637; IPI with UniProtKB:A0A0S2Z4U3 PMID:32296183; IPI with UniProtKB:A2BDE7 PMID:32296183; IPI with BCL6B PMID:32296183; 82 more
- CD276: enables, IPI with TREML2 PMID:18650384
- RBM12B: enables, IPI with CACNA1A PMID:21078624
- PILRA: enables, IPI with PTPN6 PMID:10660620; IPI with UniProtKB:P06436 PMID:18358807; IPI with COLEC12 PMID:22396535; IPI with NPDC1 PMID:22396535; 3 more
- BTNL8: enables, IPI with TFF1 PMID:21982860; IPI with BTNL3 PMID:29339503; IPI with CLDN5 PMID:32296183; IPI with IFNGR2 PMID:32296183; 2 more
- SEMA4C: enables, IPI with KRT31 PMID:25416956; IPI with KRT40 PMID:25416956; IPI with NOTCH2NLA PMID:25416956; IPI with PNMA1 PMID:25416956; 32 more
- PHRF1: enables, IPI with CSNK2B PMID:21988832; IPI with CSNK2B PMID:33961781; IPI with CSNK2B PMID:40205054
- FBXO10: enables, IPI with BCL2 PMID:23431138
- STRA8: enables, IPI with UniProtKB:P78358 PMID:32296183; IPI with POU6F2 PMID:32296183; IPI with SERTAD2 PMID:32296183; IPI with UniProtKB:Q6FHY5 PMID:32296183; 4 more
- AGPS: enables, IPI with GORASP1 PMID:25416956; IPI with GORASP1 PMID:31515488; IPI with GORASP1 PMID:32296183
- RHPN2: enables, IPI with UniProtKB:P0DTC9 PMID:33864728; IPI with UniProtKB:P0DTC9 PMID:36115835
- ATXN7L3: enables, IPI with USP22 PMID:18206972; IPI with ENY2 PMID:24981860; IPI with ENY2 PMID:27601583; IPI with USP22 PMID:27601583; 5 more
- SMPD2: enables, IPI with MTHFR PMID:28514442; IPI with CCN1 PMID:32296183; IPI with PGRMC2 PMID:32296183; IPI with STAR PMID:32296183; 12 more
- NDP: enables, IPI with FZD4 PMID:17955262; IPI with FZD4 PMID:19837033; IPI with LRP6 PMID:34896607
- TTF1 (transcription termination factor 1): enables, IPI with ARMC5 PMID:28169274
- AGO3: enables, IPI with IPO8 (occurs in P-body) PMID:19167051; IPI with TNRC6A (occurs in P-body) PMID:19324964; IPI with TNRC6A (occurs in P-body) PMID:19383768; IPI with APOBEC3H PMID:22915799; 6 more
- ACTR3: enables, IPI with JUND PMID:20195357; IPI with AVIL, ACTR2 PMID:29058690; IPI with APP PMID:32814053; IPI with HSPD1 PMID:32814053; 6 more
- MYL9: enables, IPI with MSGN1 PMID:32296183; IPI with TXN2 PMID:32296183
- PTPRB: enables, IPI with MAPK3 PMID:12840032; IPI with GHR PMID:12907755; IPI with MET PMID:16101282; IPI with EGFR PMID:19167335; 7 more
- OSBPL7: enables, IPI with GABARAPL2 PMID:21669198
- SCGB2B2: enables, IPI with UBQLN2 PMID:32296183
- RNH1: enables, IPI with ANG PMID:10413501; IPI with UniProtKB:P61823 PMID:10413501; IPI with RNASE1 PMID:17350650; IPI with SDCBP PMID:25416956; 15 more
- RRBP1: enables, IPI with ANK2 (occurs in nucleus) PMID:30021884; IPI with SYNJ2BP PMID:33961781; IPI with MPDZ PMID:36115835; IPI with SYNJ2BP PMID:36115835; 18 more
- BFSP2: enables, IPI with ATF4 PMID:25416956; IPI with SYCE1 PMID:25416956; IPI with MBIP PMID:25416956; IPI with ATF4 PMID:25910212; 69 more
- DUSP14: enables, IPI with CBY2 PMID:25416956
- SLC30A2: enables, IPI with UniProtKB:P13236 PMID:25416956; IPI with PVR PMID:25416956; IPI with UniProtKB:Q08AM2 PMID:25416956; IPI with KASH5 PMID:25416956; 83 more
- PDZD8: enables, IPI with RAB7A PMID:31636202; IPI with RAB7B PMID:31636202; IPI with FKBP8 PMID:32686675; IPI with ZFYVE27 PMID:33912962; 1 more
- SDC1: enables, IPI with HPSE PMID:15292202; IPI with LACRT PMID:16982797; IPI with SDC2 PMID:18093920; IPI with TIAM1 PMID:23395182; 2 more
- AGK: enables, IPI with HCCS PMID:28514442; IPI with HTT PMID:32814053; IPI with HCCS PMID:33961781; IPI with SMIM26 PMID:37009826; 1 more
- COX4I1 (cytochrome c oxidase subunit 4I1): enables, IPI with MT-CO1 PMID:23260140; IPI with SDCBP PMID:25416956; IPI with MT-CO1, SURF1, SMIM20, COA3 PMID:26321642; IPI with AFG1L PMID:26759378; 5 more
- CIZ1 (CDKN1A interacting zinc finger protein 1): enables, IPI with SH3BP4 PMID:18654987
- CATSPERT: enables, IPI with KRT13 PMID:25416956; IPI with KRT15 PMID:25416956; IPI with CDR2 PMID:25416956; IPI with GOLGA2 PMID:25416956; 53 more
- POLR2D: enables, IPI with GPN1 PMID:21768307; IPI with POLR2L PMID:21988832; IPI with POLR2L PMID:24981860; IPI with POLR2L PMID:28514442; 3 more
- PLXNC1: enables, IPI with SEMA7A PMID:20727575; IPI with UniProtKB:Q8JL80 PMID:20727575; IPI with SEMA7A PMID:35922511
- HEBP2 (heme binding protein 2): enables, IPI with PDCD6 PMID:16189514; IPI with BCL2L1 PMID:21639858; IPI with PDCD6 PMID:25416956; IPI with PDCD6 PMID:27784779; 3 more
- FSTL1: enables, IPI with APPBP2 PMID:19060904; IPI with INHBA PMID:20860622; IPI with TGFB1 PMID:20860622; IPI with CD14 PMID:20860622; 7 more
- PHF6: enables, IPI with RPLP0 PMID:22720776; IPI with PIP PMID:22720776; IPI with FBL PMID:22720776; IPI with RPL22 PMID:22720776; 12 more
- UCHL1: enables, IPI with COPS5 (occurs in nucleus; occurs in cytoplasm) PMID:12082530; IPI with APP PMID:16049941; IPI with CBX1 PMID:16169070; IPI with NEDD8 PMID:16169070; 42 more
- SIGLEC10: enables, IPI with UniProtKB:P24807 PMID:19264983; IPI with CD52 PMID:23685786; IPI with CD52 PMID:35922511
- MMP15: enables, IPI with PROC PMID:15248212
- LRRC39: enables, IPI with MYH7 PMID:20847312
- EFCAB12: enables, IPI with FHL3 PMID:25416956
- UTP25: enables, IPI with CAPN3 PMID:23357851; IPI with MAGEA11 PMID:25416956; IPI with CEP70 PMID:25416956; IPI with MIPOL1 PMID:25416956; 16 more
- MMUT: enables, IPI with MMAA PMID:20876572; IPI with MMAA PMID:21138732; IPI with MMAA PMID:28497574; IPI with MMAA PMID:28943303; 3 more
- TSSC4: enables, IPI with TERF2IP PMID:21044950; IPI with KPNA3 PMID:21516116; IPI with KPNA3 PMID:25416956; IPI with REL PMID:25416956; 11 more
- RGS6: enables, IPI with HSP90AB1 PMID:22939624; IPI with GNB5 PMID:33961781
- FBXL5: enables, IPI with DCTN1 PMID:17532294; IPI with ACO1 PMID:19762596; IPI with IREB2 PMID:19762596; IPI with ACO1 PMID:19762597; 10 more
- TMEM255B (transmembrane protein 255B): enables, IPI with ARFIP2 PMID:32296183; IPI with DGAT2L6 PMID:32296183; IPI with HSD17B13 PMID:32296183; IPI with SFT2D1 PMID:32296183; 1 more
- PUM3: enables, IPI with PARP1 PMID:21266351
- GNAS: enables, IPI with CRY1 PMID:20852621; IPI with UniProtKB:P42866 PMID:22177524; IPI with UniProtKB:Q5SSG4 PMID:23994616; IPI with GNGT1 PMID:25733868; 6 more
- UBE2L3: enables, IPI with PRKN PMID:10888878; IPI with NCOA1 PMID:15367689; IPI with ARIH2 PMID:16118314; IPI with ARIH2 PMID:16169070; 27 more
- PLXDC2: enables, IPI with CTTN PMID:15574754; IPI with UniProtKB:A2APF7 PMID:21903422; IPI with AKR1C4 PMID:28514442; IPI with AKR1C4 PMID:33961781
- ZFP90: enables, IPI with TRIM28 PMID:23543754; IPI with FOXP3 PMID:23543754; IPI with UniProtKB:A0A087WZT3 PMID:32296183; IPI with FRS3 PMID:32296183; 23 more
- EPHA5: enables, IPI with EPHA2 PMID:35384245; IPI with EPHB4 PMID:35384245
- VCPIP1: enables, IPI with PLAAT5 PMID:28514442; IPI with PLAAT5 PMID:33961781
- FLYWCH1 (FLYWCH-type zinc finger 1): enables, IPI with GOLGA6L9 PMID:32296183; IPI with HSF2BP PMID:32296183; IPI with LHX2 PMID:32296183; IPI with TRAF2 PMID:32296183; 7 more
- ZNF524: enables, IPI with ZC4H2 PMID:25416956; IPI with GOLGA6L9 PMID:32296183; IPI with KRTAP10-7 PMID:32296183; IPI with KRTAP10-8 PMID:32296183; 20 more
- GSK3B: enables, IPI with AXIN1 PMID:10481074; IPI with GYS1 PMID:10481074; IPI with UniProtKB:Q02248 PMID:10481074; IPI with EIF2B5 PMID:10481074; 120 more
- SULT1B1: enables, IPI with POT1 PMID:21044950; IPI with SULT2B1 PMID:25416956; IPI with SDCBP PMID:25416956; IPI with SULT2A1 PMID:25416956; 6 more
- RIGI: enables, IPI with MAVS PMID:16127453; IPI with MAVS PMID:16177806; IPI with IKBKE PMID:16281057; IPI with TBK1 PMID:16281057; 71 more
- DGKK: enables, IPI with GRID2IP PMID:36115835; IPI with SDCBP PMID:36115835; IPI with PDZD2 PMID:36115835; IPI with MPDZ PMID:36115835; 33 more
- ERG28 (ergosterol biosynthesis 28 homolog): enables, IPI with GET1 PMID:32296183; IPI with CLDN5 PMID:32296183; IPI with MGST3 PMID:32296183; IPI with TMPRSS2 PMID:32296183; 50 more
- C4BPB: enables, IPI with C4BPA (occurs in blood plasma) PMID:14607961
- STMN3: enables, IPI with GLP1R PMID:23864651; IPI with HGS PMID:32296183; IPI with POLR1C PMID:32296183; IPI with KRT34 PMID:32296183; 21 more
- HEXIM2: enables, IPI with HEXIM1 PMID:15713661; IPI with CDK9 PMID:15713662; IPI with CCNT1 PMID:19883659; IPI with CCNT2 PMID:19883659; 57 more
- BORCS7: enables, IPI with SNAPIN, BLOC1S1, BLOC1S2, BORCS5 PMID:25898167
- TPD52L3: enables, IPI with TPD52 PMID:16631610; IPI with TPD52L1 PMID:16631610; IPI with AGTRAP PMID:25416956; IPI with CMTM5 PMID:25416956; 4 more
- CFAP58: enables, IPI with NAV2 PMID:25416956; IPI with MCC PMID:32296183; IPI with RIPPLY1 PMID:32296183; IPI with KRT27 PMID:32296183; 1 more
- EPSTI1: enables, IPI with PRKCA PMID:32814053; IPI with VCP PMID:32814053; IPI with YWHAG PMID:32814053; IPI with SETDB1 PMID:32814053; 2 more
- EPHX1: enables, IPI with BDNF PMID:32814053; IPI with CFTR PMID:35156780; IPI with CFTR PMID:36012204
- CTRC: enables, IPI with KRTAP10-7 PMID:25416956; IPI with SUMF1 PMID:28514442; IPI with CYSRT1 PMID:32296183; IPI with VGLL3 PMID:32296183; 11 more
- WDR6: enables, IPI with STK11 PMID:17216128; IPI with STK11 (occurs in cytoplasm) PMID:17216128; IPI with PTPN3 PMID:25416956; IPI with PTPN3 PMID:32296183; 1 more
- TAP2: enables, IPI with TAPBP (occurs in cytoplasm) PMID:12213826; IPI with TAP1 PMID:12213826; IPI with UniProtKB:Q77CE4 PMID:15793001; IPI with TAP1 (occurs in cytoplasm) PMID:16828748; 12 more
- CCR2: enables, IPI with UniProtKB:Q8N104 PMID:23938203; IPI with NUP85 PMID:25283965; IPI with POTEE PMID:28514442; IPI with POTEE PMID:33961781; 2 more
- PLCB2 (phospholipase C beta 2): enables, IPI with CTNNAL1 PMID:21115837; IPI with MPDZ PMID:36115835; IPI with DLG4 PMID:36115835; IPI with APBA1 PMID:36115835; 18 more
